CLOPROSTENOL
Homo sapiens, Probes & Drugs

Targets (5):
- TBXA2R (thromboxane A2 receptor): agonist; biochemical pActivity 5.2
- PTGER1 (prostaglandin E receptor 1): agonist; biochemical pActivity 6.0
- PTGFR (prostaglandin F receptor): agonist; biochemical pActivity 9.3
- PTGDR (prostaglandin D2 receptor): agonist; biochemical pActivity 4.8
- PTGER3 (prostaglandin E receptor 3): agonist; biochemical pActivity 7.51
